# Caapp

Organism: Caenorhabditis elegans
Source: Alliance of Genome Resources curated wild-type expression

embryonic cell

Genes expressed here (2):
- hlh-2 (Helix-loop-helix protein hlh-2): (Nematoda Life Stage, immunohistochemistry) PMID:9187144
- pal-1 (Homeobox protein pal-1): (Nematoda Life Stage, immunohistochemistry) PMID:11133155

Identifier: WBbt:0006722
Parent terms: is a embryonic cell
